Gene list: Kawasaki syndrome
Species: Homo sapiens
Database: Enrichr library Rare Diseases AutoRIF ARCHS4 Predictions
Set type: genes associated with a disease
Resource: https://amp.pharm.mssm.edu/geneshot/

Genes (200):
ABTB1, ACSL1, ADA2, ADAM8, ADGRE2, ADGRE5, ADORA2A, ALOX5, AMPD3, AOAH, AP5B1, APOBR, AQP9, ARAP1, ARHGAP27, ARHGAP30, ARHGAP4, ARHGAP45, ARRB2, BCL3, C1QC, C3AR1, C5AR1, CASP5, CCR1,
CCR5, CD14, CD163, CD4, CD53, CD68, CEBPB, CFP, CHST15, CLEC4E, CORO1A, CSF1R, CSF2RB, CSK, CTDSP1, CTSS, CTSZ, CYBA, CYBB, CYTH1, CYTH4, DHX58, DOCK2, DOK3, EFHD2,
EHBP1L1, EHD1, ELF4, ELL, EMILIN2, FCER1G, FCGRT, FERMT3, FGR, FMNL1, FPR1, GBP2, GMIP, GNAI2, GPR84, GPSM3, GRAMD1A, GRK2, GRN, HCK, HCLS1, HELZ2, HK3, HLA-A, HLA-B,
HLA-E, ICAM1, IFI30, IFNGR2, IL10RA, IL17RA, IL4R, IL6R, IRF1, IRF5, ITGAM, ITGAX, KCNQ1, LAPTM5, LCP1, LCP2, LGALS9, LILRA5, LILRA6, LILRB1, LILRB2, LILRB3, LILRB4, LITAF, LRRC25,
LSP1, LYN, MAN2B1, MAPKAPK2, MGAT1, MOB3C, MPEG1, MX2, MYO1F, MYO1G, MYO9B, NADK, NBEAL2, NCF1, NCF1B, NCF1C, NCF2, NCF4, NCKAP1L, NFAM1, NFKB2, NFKBIE, NINJ1, NOD2, NPL,
OGFR, OSCAR, PARP10, PFKFB3, PIK3AP1, PIK3R5, PILRA, PIM3, PLAUR, PLBD1, PLCB2, PLEKHO1, PLEKHO2, PPM1M, PPP1R18, PRKCD, PSAP, PTAFR, PTPN6, RAPGEF1, RASSF5, RELB, RELT, RHOG, RIN3,
RNF19B, RPS6KA1, SBNO2, SECTM1, SH3BP1, SHKBP1, SIGLEC1, SIGLEC14, SIGLEC5, SIGLEC9, SIPA1, SIRPA, SLC11A1, SLC15A3, SLC43A2, SMAP2, SPI1, SQOR, STAT6, STK40, STX11, STXBP2, TAP1, TBXAS1, TCIRG1,
TFEB, TGFB1, THEMIS2, TICAM1, TLR2, TLR8, TMEM127, TNFAIP2, TNFRSF14, TNFRSF1B, TNFSF13, TNIP1, TOM1, TRAF1, TRIM25, TYK2, TYMP, TYROBP, UNC93B1, VASP, VAV1, VSIR, WAS, WIPF1, ZC3H12A
